tRNA N1-guanine methylation
Pseudomonas aeruginosa PAO1, Gene Ontology annotations

The process whereby a guanine in tRNA is methylated at position N1 of the guanine.

Identifier: GO:0002939
Parent terms: is a tRNA methylation
Aspect: biological process
Evidence codes: IBA biological aspect of ancestor

Genes annotated directly (1):
- trmD (tRNA (guanine-N(1)-)-methyltransferase): involved in, IBA
